GO term: cardiac cell development
Species: Gallus gallus
Database: Gene Ontology annotations
Description: The process whose specific outcome is the progression of a cardiac cell over time, from its formation to the mature state. A cardiac cell is a cell that will form part of the cardiac organ of an individual.
Identifier: GO:0055006
Synonyms: cardiocyte development
Parent terms: is a cell development; part of cardiocyte differentiation
Child terms with annotated genes: cardiac muscle cell development (28); cardiac vascular smooth muscle cell development (1); cardiac neuron development (1); endocardial cushion cell development (1)
Aspect: biological process
Evidence codes: IEA electronic annotation

Genes annotated directly (1):
- MTOR (mechanistic target of rapamycin): involved in, IEA

Further genes annotated to more specific terms (31):
SOX10, ALPK3, TBX5, BMP10, OBSCN, MYLK, ACTN2, MYLK3, FHOD3, NKX2-5, ISL1, JAG1, PRICKLE1, ALPK2, CSRP3, FHL2, NOTCH1, TBX3, PROX1, NRAP, MAML1, NEB, TBX18, A0A8V0ZUU8, NEBL,
PDGFRB, ASB2, BMPR1A, MYH11, TCAP, P29616
